# ESR2

Organism: Homo sapiens
Source: Harmonizome dataset JASPAR Predicted Human Transcription Factor Targets 2025
Set type: transcription factor
Association: target gene-transcription factor associations predicted using known transcription factor binding site motifs
Measurement: association by computational motif search

estrogen receptor 2 (ER beta). This gene encodes a member of the family of estrogen receptors and superfamily of nuclear receptor transcription factors. The gene product contains an N-terminal DNA binding domain and C-terminal ligand binding domain and is localized to the nucleus, cytoplasm, and mitochondria. Upon binding to 17beta-estradiol or related ligands, the encoded protein forms homo- or hetero-dimers that interact with specific DNA sequences to activate transcription. Some isoforms dominantly inhibit the activity of other estrogen receptor family members. Several alternatively spliced transcript variants of this gene have been described, but the full-length nature of some of these variants has not been fully characterized. [provided by RefSeq, Jul 2008] (NCBI Entrez Gene Database, 2100)

Genes (2500):
TRPM4, H4C15, SLC39A13-AS1, LILRA6, PRR20E, OPN1MW3, SMIM38, IGLL1, AMIGO1, OBSCN, LINC02762, PDE4C, H3C7, PTPMT1, FAM25G, NDUFA13, AIRE, TSPY10, NPIPA2, SSH1, NAPSA, PCNX4, SLPI, ACD, IST1,
EPS8L2, CSTB, MYL11, DKKL1, SCO2, ZDHHC11, CASP7, MPC1, CKM, PCYT1A, TBC1D3I, SDF4, P4HA3, MATN1, ALPP, DSN1, GRIFIN, PPAN-P2RY11, GJD3, KLHL30, TNNI3, OGFR, TRPM2, LRRC25, CHD6,
UBE2Z, TPGS1, CLSTN1, GAL3ST3, SOWAHB, COMTD1, SH2D3C, PRSS54, DUSP8, COA1, TSSK6, PLCXD1, MUSK, SRMS, GTPBP6, NOB1, ERLN, KRTAP2-2, LY75-CD302, GNG7, KRTAP2-3, CD7, NMRK2, PXDN, DNAJC5,
ZNF679, PPP1R27, ADAMTSL5, PCDHGA5, GPER1, GPRIN1, MROH7, TFEB, NUDT22, ACTL9, TAC4, CABLES2, PDXK, AQP12B, LGALS9C, KCNK17, RTL6, DCHS1, HSD3B7, SLC52A3, APLNR, ITIH3, HSH2D, PLSCR3, IGF2,
INMT, SLC22A6, DNAJC4, KRT79, GINS3, SLC22A8, PPM1N, OBP2B, SAMD10, LILRB5, LCE3A, PHGDH, FNDC11, METTL15, FCN1, MYOG, TMEM210, FAM90A1, TTLL10, CD93, NMNAT3, FAIM2, RASA4, GNPDA1, GDNF,
SLC22A7, S100A9, CEACAM21, PPP1R14A, GOLGA6L6, GOLGA6L24, GOLGA6L26, CCDC166, KRT81, NLRP4, FARSA, LRRC74B, AURKAIP1, RNASE1, LONRF2, NHLRC1, SERPINA4, CERS6, ADGRD2, HHAT, ELOF1, TMEM216, SNRPD2, GSR, DUSP12,
CDPF1, KRTAP10-11, ARID3A, SYT12, ARPIN-AP3S2, TBC1D3G, DUT-AS1, TBC1D10A, ANKRD2, KLHDC8B, TMEM215, MYZAP, KLC3, NPIPA5, SBK2, MRPS34, PRR14L, EME2, MRPL13, ENDOU, SLC8B1, RHOD, SDK2, GSTT2B, NAT8,
APOE, ADSS1, IP6K2, LOXHD1, KLK15, PSAPL1, GPR157, TEX13B, MYH6, PPIAP39, NDUFAB1, TBC1D28, TFAP2C, P2RX4, MIB1, HRNR, RMDN3, TXNRD2, RNASE12, TRIM7, ADGRG5, CTRL, ACAP3, MTERF4, A4GALT,
PXMP2, VDAC2, SH2D2A, CCL5, MIGA2, LRRTM4, KNCN, PHF10, SMIM29, SYS1, NLRC4, TMEM167B, NISCH, ZNF724, ZNF70, SYT8, CFB, KAT6B, MESD, EXOC2, NAALADL1, RBM15B, MCM7, SRGAP2, ARSA,
UCN2, DHDDS, HABP2, LMNB2, SH2D4A, THOC3, ZNF480, MAGEA3, TACR2, LACRT, PSME3, HSPB7, NPTX2, SEBOX, ARRB1, STKLD1, TACSTD2, AGMAT, IL9R, FAHD2B, SURF4, PERM1, MOGAT2, KCNJ18, CIMAP1A,
NLRP3, LRRC14B, SLC9A7, CALHM1, INPP5J, TMEM270, SKI, SEC14L3, NLK, OR5C1, CST2, MIURF, CT45A8, CYP2D7, MAP4K2, CEP295NL, TADA1, SIGLEC14, SIGLEC5, SBK1, SLC7A4, DPEP3, DHFR2, FOXC1, SLC30A1,
POPDC1, MRPL34, KIF18A, TSTD1, PRSS53, CYP51A1, ZNF316, TMEM74B, CNMD, NT5DC2, PNPLA2, H3C13, CCDC74B, SHISAL1, TUBB4A, CELF1, NDUFS3, ALOX12B, SOX10, LMF2, ADCK2, ADGRG3, TRIM6-TRIM34, GPT, SLC12A7,
PANO1, CDKL4, GOLGA6L1, CD63, TMEM275, CDHR5, CALCOCO2, ANKZF1, ATG9A, FZR1, SLCO6A1, DDIT4L, MAGEB6B, MRPL40, RASA4B, CENPVL2, IGFN1, STMN4, COMMD9, DGAT1, SCAF1, TEKTIP1, OSBP2, HSD17B1, KLKB1,
TBC1D10B, TSPAN16, WNK4, SERPINA5, SLC25A14, LIN9, TMUB1, CPA1, ACKR5, TGM3, CAMK2B, TEKT4, RLN3, SERPING1, PINX1, KCNJ14, ADCY4, DENND1C, RBL1, ZNF787, PSG6, GPS1, SYCP2, SLC38A10, CREG2,
SERPINA2, ZNF791, SLC7A8, ARHGAP22, RNF186, LY6D, TRIM36, UNC13D, SLC6A20, BRICD5, PYGB, FAM133B, TRIM14, GNG14, SEMA3G, SLC45A1, EDN2, ALDH1A2, DMPK, MX1, KCNJ12, CASQ2, RFFL, COL26A1, ZNF44,
PTPRA, RPS6KL1, SH3BGRL, LCA5L, PPP5C, AGAP5, CRABP2, PABPN1L, TBC1D3, TBC1D3B, CST4, RNF223, SMARCC2, CNRIP1, TBC1D3L, BEND2, CNPY1, SLC34A1, SCAF4, TREX1, TEX13A, CLCF1, NLRC3, HYAL2, SYNE3,
BGN, LSP1, GAS2L1, SERPINA1, CERS1, ADORA3, MASP1, EOMES, CDH15, TNFRSF4, SLC2A2, DSTN, SIGLECL1, ZNF146, GPR148, ZNF808, SERPINB6, PRR35, INPP5D, CCT8L2, GPR31, CEACAM16, CD37, APOL4, KEAP1,
PIGQ, NHLRC4, TBCEL, LINC02854, SMPD4, SEPTIN6, GPR3, IQGAP1, KNDC1, MYL12A, SLC36A2, TMEM120A, HOXB7, DNASE1L2, ERO1B, GOT2, NOTUM, OSBPL6, ASS1, TRIP12, MSANTD1, NPPB, LSMEM2, FCRL6, CA4,
GAPDH, CD79A, TMEM184A, USP1, TSPAN32, MICALL1, ZNF605, CHFR, ZMYND8, UTP3, GOT1L1, LAMP1, LTB, TADA2B, CLDN25, MROH5, NBR1, DUSP13B, PLEKHG6, OCEL1, LMNB1, KLHL33, SAR1B, RSPH14, SPRYD7,
TRAPPC11, RWDD4, TAGLN2, KRT82, MAGEA10, SLC49A3, ADGRE5, TGM2, CEL, ATF7IP2, EPN3, STAC2, ZNF91, CHMP2A, PCYT2, ZNF592, ABHD5, PRDX4, TBX10, TRIM65, DNAH1, GUCA1ANB-GUCA1A, AQP5, ZNF491, ACSF2,
STRIT1, CD160, KLK13, CD96, PTRH1, NID1, FOLR2, CCDC185, TMEM129, ZNF846, ADGRA1, MRGPRD, HDAC10, PNMA3, CYP8B1, INTS12, GGT5, ZNF418, EMILIN1, DLEU7, CYB5R3, HEBP2, ADIRF, ATP5PF, TM7SF2,
CACNG1, PLP2, MGST2, LILRA5, SIRPA, PLCXD3, PTH1R, LDHD, TNNT1, CST1, MYL5, TMEM11, STAB1, KRT71, CHCHD4, PRKD2, CPNE5, TRIM27, PLIN5, ATG2A, RLIM, TSKU, RGPD1, SLC15A4, FKBP2,
TRMT2A, LAYN, PRR23C, GOLGA6L7, LGR6, RIPOR1, ATP6V1B1, LGALS9, SYNGR2, HELZ2, SLC4A8, CCDC174, CRK, SCRN1, FKBPL, SLC35E1, CRYGN, SLC29A1, THUMPD3, PPY, SELENOO, CXCR1, CLSTN3, HSPB6, RAB4A-AS1,
DLK1, NAGLU, DBH, HOOK2, CRYBB1, ABHD3, NPIPB15, RFLNA, SIX6, PYCR1, NXNL1, B4GAT1, ATP5MC3, CILP, GGTLC3, TPRA1, SLAMF8, RASL11A, GTF3A, GPR15LG, EPOR, TMEM42, SLC35G5, H2BC4, MASP2,
OPN1LW, RPRM, PKNOX1, FPR2, LCT, CNOT6, KRTAP9-7, PIKFYVE, MEDAG, ZFAND4, CLPP, HDAC4, CYP4F11, MMP24OS, KDELR3, VASN, TMEM161A, SLC39A5, SLC25A21, RAD23A, OTOF, IRGQ, OXSM, GRID2, IRAG1,
PARS2, GGT6, FASTK, BIRC7, LRRC56, YIPF2, KDM2A, GDF15, DIRAS1, PBX1, FOXL3, TVP23C-CDRT4, EIF3I, UGT3A2, SPDEF, SAFB2, SLC6A6, NPPC, FGF17, FGF22, FLNA, SMYD5, CDA, MAD1L1, CD74,
KCNK6, ANKRD30BL, MYL6, MAGEA6, GP1BA, CIPC, CTDNEP1, SACK1G, PTPRN, TRAPPC8, TMEM169, ATG101, SLAMF9, DMAP1, TMEM65, DEFB136, JMJD8, ZNF429, SEMA4G, NCAPD3, CD22, KCNH8, LSM1, SLX1A, SLX1B,
RNFT1-DT, TMEM39A, LAS1L, CCDC170, BCAM, LY6E, B4GALNT4, DHRS11, REXO2, GFY, PTH2, STK11, MMEL1, GSKIP, ATG2B, ZNF16, GPR61, RNASE3, HGFAC, SLC6A7, LRRC8E, GFM2, PTGIR, IGSF22, SPNS3,
HNRNPH2, ANGPTL4, CCNJL, EIF5AL1, TREM2, HSD17B8, CT45A10, IFFO2, KLHL34, GAMT, LDLR, VPS35, GPR137, EPB41L3, SLC25A23, SULT1A1, ZNF490, UQCC1, OR1I1, MBLAC2, KLF1, MMACHC, MAMDC4, MPG, SMIM10L3,
MRPL14, TPD52L2, GLTPD2, ZGPAT, CDH23, CCL17, NCF1, HSP90AA1, GAGE12C, GAGE1, GAGE13, GAGE12H, GAGE12D, GAGE12G, GAGE2A, OR52R1, SLC6A4, TUFM, SH2B1, HS1BP3, XAGE5, ITGB7, CENPS-CORT, PSMA7, CRAT,
NICOL1, RAPGEFL1, TNS2, CSF3, SPDYE2, RHOBTB1, DDHD1, PNMA8B, USP3, COMT, TERF2, ZNRF4, BAG1, CNFN, TMEM179B, CACNB3, CORO2B, RAB36, RPL10L, EFNB2, KRTAP10-10, ATL3, PLIN3, CACHD1, TNFRSF12A,
SLC25A44, ELK4, ADH1C, LGMN, CD79B, SLC22A3, RAB3GAP2, BPIFA3, TMEM229B, TMEM79, THRAP3, ADAM19, SPDYE1, RRAS, PARD6A, TMEM182, SLC67A2, SDR39U1, RGL2, PPFIBP1, LCN2, TELO2, CETP, ZBP1, NLE1,
FGF6, TUBB, FAM90A23, SRSF3, IL11, LAMTOR1, YWHAH, FEM1B, EGFL6, SQSTM1, ZNF707, PRAMEF20, HMGN3, SNCG, SLC25A15, ITGB1, LRIG3, MRPL41, NES, HCN2, DENND5A, ZNF276, TNFSF13, GRAMD2A, SLC16A3,
GAGE12E, GAGE12F, OTUD6A, PHF13, HORMAD2, TLE7, CD209, TUBB2A, LENG8, TRIM10, KRT6A, CA9, EIF3M, TMEM250, ZNF627, SPPL2C, BRD4, VCX2, LRRC20, ARHGAP29, PAQR7, PPP2R2B, ZNF212, DDX10, FCER2,
CLDN9, DPPA5, DHX34, TLCD2, TMSB15C, H2AC11, LRP5, FGF13, PENK, EIF4EBP3, PRR7, TMEM201, VCX3A, KCNE3, VWA7, RNF138, SMIM10L2B, GABRA5, ETF1, DEFB123, EPRS1, ECEL1, CYCS, UCMA, LAMTOR4,
STX3, VEZF1, MAPK13, AQP11, SNAI3, ADAM8, GJB1, CIBAR2, RAB11FIP3, GLDN, SH3TC2, CYP17A1, SOX8, ARHGAP17, IZUMO1, MUC1, FKBP11, CEMP1, GNB1, USP28, IGFBP2, TMEM94, PRAMEF26, SLC41A2, SDHAF4,
CERS3, ATP6V1E1, MIXL1, PPARGC1B, ASB16, TAB3, CADPS, GPANK1, PSMA1, PDE3B, ERAS, IAH1, UBASH3A, GAPDHS, CHMP4B, CAVIN1, TSPAN9, TMEM191C, SDCBP2, FAM47E-STBD1, CEACAM5, CILP2, RBM6, POTEF, DOK7,
SPDYE18, FAM90A26, ERGIC1, NCS1, HS3ST4, CDK19, KIF1C, GFRA4, RAET1E, MLH1, EPM2AIP1, NRN1, PSMD4, KCNN4, SLC41A1, ZGLP1, ORAI1, BCAP31, TSGA10IP, OTULIN-DT, ADAMTS13, FOXP4, SLC4A9, ODAD3, CCDC124,
KIAA1755, GPR152, TEKT1, LRRC32, CIMAP1B, PSG4, S100A7, IL3RA, FAM174C, TNS1, VWA3B, ASAH2B, LRIT2, OR10T2, ANKMY2, CEP70, MRGPRG, KCNC4, SLC43A2, BTBD17, SEC24D, AKAIN1, FAM187B, HSBP1L1, BSPRY,
CAV3, CFAP157, MRGPRF, PPARG, GPBP1L1, ATP1B3, RPL13A, VASP, ACSL6, TEX35, RGS16, NHERF2, NPIPB8, SPRR1B, FRMD1, P2RY4, GPC2, STAG3, OCM, GTSE1, CD300LF, MEFV, POU6F1, MAG, TET3,
ATP8A2, MINK1, CACNG5, GPHRA, MYO18A, RAB43, LPCAT4, CCDC154, SWI5, ZNF14, LCN8, SHCBP1L, EIF1AX, SMTNL2, DACT2, SLC9A2, CMPK1, RSAD1, KCNE1, MPPED1, MIA3, EEF1AKMT2, TMEM233, KRT1, SOS1,
LHCGR, PHF1, WTIP, FCN2, GPR25, TBC1D26, AMZ1, MRPL43, PHOSPHO2, KLHL23, OXT, CFAP210, MSANTD3-TMEFF1, TAS2R40, ACTL7B, HCRT, CYP4F22, FLT3LG, TMEM98, KCNC2, CCDC188, IQCN, TBXT, PPARA, SORCS2,
TTI1, RPRD1B, MROH6, HOXD4, FCMR, PRKRA, LAMA4, GALR2, ZSCAN1, KLF15, ZNF551, ZNF513, KANSL1, TYW1, FAM9C, CHAMP1, TENT4A, SYSRN, SLC17A9, CDK14, CCL28, WHR1, LHFPL7, NLRP2, SLCO1A2,
TPSG1, LETMD1, SGPP2, EEF1AKMT3, LDAH, EMC6, RIMBP3B, PIGS, CR2, PCP2, UQCRB, GBA2, TMEM132A, DOLPP1, BHLHA9, KRT14, CCL19, SFXN4, WNT5B, PDZK1IP1, PSTK, DDX17, TP53RK, WDR18, COXFA4,
TBL3, TNNI2, TONSL, DNAJC8, TTYH2, TMEM86B, RGS12, PDLIM2, MTHFSD, XIRP1, ANKRD11, ZSCAN23, SCART1, CHMP5, CDC50B, HLA-DQB2, KLK12, WDR4, NDUFV3, PRR30, AFG1L, PDCD6IP, CAPN11, FRRS1, BHLHE40,
DCAF10, H2AC25, H2BC26, GGCT, ZNF506, PKLR, SNAI1, ANO9, KLF18, ACTL10, SIGLEC6, MRO, TRIM4, BTBD19, KCTD8, SPINK9, EMC8, PRPH2, ASXL1, BRD10, MAGEB2, GAS2, FANCF, PTK6, DUSP22,
PIGU, RENBP, PRR5-ARHGAP8, RAC2, LRRC10B, CAMK2A, RNF208, SCT, S100A5, RAB17, BNIPL, ZNF763, CCNB1IP1, TICAM1, CLUH, NBPF19, PANK2, CALB2, SDSL, TSNAX-DT, NUP205, RFESD, SLC29A4, MSI1, MORN4,
ZFYVE19, SLC10A1, TMEM87B, MAP7D1, PRLH, ETV4, MOCS1, HIP1, UBTD1, MBD6, ZNF655, BOK, TGM4, OR7D4, CARS1, PRKG2, EPB42, MAGEA12, CSAG1, OR4F15, DNM1, TRMT61A, KRT40, LIPC, APOL2,
FAM180B, OR2V1, SSH3, DVL3, OLFM4, CITED4, PDILT, E2F1, ACVR1C, OXCT2, NECTIN4, NUDT1, MRM2, GDF2, H2AC19, POMT2, SPPL2A, JAG2, RHOC, EBF4, CTSD, TNNT2, NPIPB7, COQ8B, IL17REL,
DNAH3, FUT6, PEMT, SPEGNB, ENTREP3, ICA1, TSPAN11, P3H4, DLL1, KCTD11, SIVA1, TRPT1, BTBD1, RPUSD3, PRRT3, FES, TAGLN, SMPD3, CPSF2, DNAJC1, PLOD1, HCFC1R1, CA14, PPP2R5B, SYCE2,
NAAA, C1QTNF5, NUTM2G, PLAGL1, CXCL17, PON3, HSPA5, PLEKHG4, ZFYVE16, CHRNB4, SCARF1, MAGEL2, PPP1R3B, WIPI2, NSUN3, VPREB3, CARD14, ATXN7L2, SCGB1D4, PLEKHF1, KRT4, IFT70B, GABRR1, PGLYRP4, PHOSPHO1,
KANK2, GARS1, ZNF622, DAGLA, TBC1D1, IL17RB, TMEM238L, RASSF3, RNF7, SRRT, PROSER3, AP3S2, ESPN, TFF2, SNRPF, RASSF2, CDO1, BFSP1, MTMR12, HEATR5B, GPATCH11, CPLX2, SCAP, MAP3K2, CA8,
HPCA, SEMA6B, CHCHD10, UGT2B17, DHX35, GARIN4, CAMKK2, CRKL, CD163L1, RAD51D, CKMT2, NIM1K, S100A6, COL11A2, GYPC, LARGE2, STK16, GLB1L, TMOD3, PRRC2B, LIN7C, CALML6, NEU4, CCDC24, CDS2,
ERP27, KCTD14, SEZ6, ZMYM6, TMEM236, STMN1, SLC6A18, DSCAML1, C1QTNF9B, SNX20, HIC1, ATP13A3, SMG7, CRB3, NANOG, RIOX2, CSNK2A2, ZNF705G, HR, F13A1, DPY30, LRRC38, TMCC3, STON1-GTF2A1L, FIS1,
KIF19, CLEC11A, MAMSTR, UBL5, FBXL12, SMIM22, SEPTIN12, ADAP1, ATP4B, PKDREJ, KCNQ4, TRIM29, POGLUT1, TEX22, PPP1R35, RPS2, DPH3, OXNAD1, CASKIN1, A1BG, FAM184B, CDK5RAP2, LGI2, NPAP1, FCHO1,
ADM5, FOXS1, FAM186A, PIGZ, CHML, MMGT1, TMEM208, RFC4, LMAN1L, RGS14, FLRT1, MYO16, ENTPD3, GATA1, ZNF710, REL, FBXL15, DGCR6L, OR2D2, SERPINA6, CHST9, FOXE1, BRCA1, TRPM1, ZNF430,
TM6SF2, COL5A2, CSF2, PGPEP1L, RASGRP4, TIMM10, MMP15, TMEM89, ST6GALNAC6, PRKCE, RIMBP2, RCAN1, LOC107985101, CTSL, KCNK9, LRP3, PRPF38B, KCNC1, SPATA19, KIF3C, PQBP1, ABHD17C, LILRA1, SLTM, STYXL2,
HRAS, ZNF185, DQX1, GLS2, TREH, LGALS14, U2AF1L4, TOP3B, PRIMPOL, RXRA, CEP152, HLCS, CST5, MIA, KRT2, GRIN2D, RHEX, LY6L, XCL2, SLC22A11, ANGPTL8, ZNF695, SLC48A1, PRTN3, CCDC74A,
EPHA4, TTLL11, CLN6, DNAAF3, ZNG1E, CACNA1S, PAM16, PCDH8, RSPO4, RPS11, LCN12, HTR1E, CRIP2, FBRSL1, MT1A, BCAN, SEC24A, TAF6L, OR6B2, RNF126, LAMA5, GOLGA2, LRRTM3, PI3, ABCD2,
CBX7, GJA4, DUS2, KLHL29, SPG21, LURAP1, CNKSR3, USP32, FIGNL2, RPL3L, F8A1, F8A2, NDUFB10, KRTCAP3, NFATC2IP, BAG4, WDR20, NKG7, DDB1, OVCA2, SEMA3B, SCGB1D1, CGB3, FXYD4, AMH,
AAAS, KLHDC7A, DNAJC17, ORC6, RFX1, ESAM, ZNF613, TMEM9, NPRL2, IQANK1, ARFGEF3, FBXW12, PPM1L, TUBB6, CRTC1, GP6, PLAC1, AXDND1, LY6G6F, LY6G6F-LY6G6D, NBPF12, NT5DC4, PKHD1L1, ACOX2, SPATA21,
SHANK3, PKP3, ECT2L, HSPA1A, HSPA1L, RAB11FIP2, HGH1, MUC5AC, FMNL3, TP53BP2, SMIM10, VHLL, VILL, CT45A7, OR8K1, CEBPB, SPATC1, HDGF, ATP10A, BCLAF3, TMEM151B, SMIM44, MED18, F7, KAT2A,
SMCR8, PARP6, CCDC33, FXYD3, RASL10B, ADHFE1, HBG1, ALPK3, LTB4R2, RABL6, MED25, FAM227A, HIP1R, NDRG3, CD207, ARPC1B, NOSTRIN, FITM1, LRPAP1, HYLS1, TIMM29, ANKRD42-DT, DAB2IP, RPLP2, SUCO,
TCEAL6, SNAI2, ANKRD40CL, PSEN2, SPI1, PPP1R2C, ZFP30, XCL1, CLU, SARM1, KIF16B, WDR75, CCDC187, MROH8, LY6K, ABCC12, METTL9, CCDC160, DENND2D, FAM219B, RGCC, NCOA3, CFAP73, SP2, TTC39A,
HS3ST3B1, HNRNPA0, SYNE2, MRPL9, KRT25, HSD11B2, CLN5, BATF2, HMGCS2, SIRT5, CTDSP1, SMIM33, MKNK1, MOB3C, GAGE12J, NACAD, COQ6, NAGA, EEF2KMT, OR10P1, PPP1R26, PSG8, ATP1B1, PLA2G6, MAGI2,
RERE, ANKRD28, MTX3, ZDHHC4, FAM220A, LPIN1, APRT, UNC5B, OR6B3, GGACT, G2E3, OR1D2, KRT20, UBL4A, DHRS7B, FYN, WNT10A, DAAM1, ATP6V1G2, RAB21, DNPEP, MTRR, CFAP90, DHX40, SEC14L4,
PDK4, AKAP4, ZNF248, ATP1A3, TFDP2, UTS2R, RBP5, NDUFB7, MYRF, CLK3, PARP10, QNG1, PYGM, SLC66A2, CES3, HSPH1, ELOVL5, GMPPB, PRKRIP1, KRTAP19-2, P4HTM, SERPINH1, AGA-DT, MDM4, GPR174,
DNMT3B, CYP2B6, COL9A3, NOL7, ENTPD7, TGM1, FBXO6, ZNF197, TBC1D9B, FAM193B, CCDC125, ESPNL, GDAP1, NME3, ZNF32, ZNF512, ZNF768, STK32C, NOL12, PCYT1B, BSDC1, ZMYM2, TPSD1, TMPRSS9, USP9Y,
MTFR2, FTH1, NRAS, CRPPA, IL36B, CACNA1H, ZNF177, SLC25A37, LDHAL6A, MGRN1, PHKG1, CHST8, HERC3, SLC35B4, PRAMEF6, SHC3, ANGPTL6, CEBPZOS, DCAF7, RMC1, LPAR6, EVPLL, NID2, MRPL4, ICOSLG,
MMP2, IQGAP2, OR2V2, SP4, GGNBP2, POLE2, UBE2D4, NCR3LG1, URGCP, GOLGA8M, LCNL1, LIMS2, PHOX2A, MYOZ1, CRIP3, ECHDC2, CEACAM20, ARL4C, SNRNP35, MLF2, ADGRG1, PRAMEF11, RFT1, CIMAP2, CYB561,
PNPLA7, CLEC1B, PPEF1, GALNT15, VN1R2, PLPPR2, PPP1R12A, DPEP2, MAN2B1, WDR83, CLYBL, PHACTR3, BRME1, DDA1, PRTG, LGALS7B, ZIC3, THOC6, MCL1, MORN1, LYPD2, TAF3, SLC19A2, SMG5, TNFRSF13B,
GOLT1A, LCK, NOPCHAP1, MYOZ3, GOLPH3, SRD5A3, LRRC55, PLEC, METTL24, ATP1A4, APOA1, FUCA2, EME1, FAM86B1, TNK2, FAM89A, MDFI, XDH, TNFRSF1A, JMJD6, AASDH, TAB1, TSPEAR, PECAM1, MXRA7,
GIMAP8, PHGR1, NIPSNAP2, SPMAP2, YTHDC2, ZNF850, KCTD19, LRRC36, ABHD12, LGALSL, TMEM145, MOV10L1, MS4A15, TRABD, AMBP, GON7, CLINT1, NCKAP1L, APBB3, SLC35A4, ZNF367, TIFAB, DPAGT1, PM20D1, MAN2B2,
OR7A17, SNAPC2, WDR13, LLGL2, ZFP92, LYZ, FAM86B2, POLD1, OR5M8, NPIPA8, RNF44, FAM90A12, FAM90A11, FAM90A24, FAM90A22, DDX47, FNBP1, CCR9, HSFX4, CCDC22, SLC35G1, ZNF699, ZNF257, PCNT, NPAS1,
ZDHHC18, NKX3-1, FAM32A, RCE1, ARNT2, NANOGP8, PSG7, COQ9, CIAPIN1, TGFBR3L, MSMB, SLC38A3, SAP30L, LRIF1, EP400, POLR3K, SNRNP25, NRROS, PIGX, CD68, DLGAP4, LGALS12, ARFRP1, LGALS3, CALR3,
PTGES2, POLR1B, INSIG1, UTP11, SSR4, PUS1, OR6M1, PRR5L, ANKRD34B, SLC15A1, CTDP1, ERICH6B, UAP1L1, PATL1, SMIM47, HOXC13, CCDC17, ADCK5, XXYLT1, TSSK1B, PVR, GADD45A, SLC7A10, CCDC9B, SEC24C,
PRICKLE4, GMIP, SLC6A14, LMF1, EIF5, SCD, GAGE2E, ARMC6, SH2D1B, CC2D1A, KRTAP5-7, G3BP2, BLOC1S6, MED12, CROCC2, UBE2E2, IQCF6, MYD88, NPR1, IDH3B, RPL28, ERFE, IL34, CREB3L1, UBE2D3,
ZNF208, LATS1, CSHL1, CSH2, CSH1, MUC6, ARMC12, IRF9, VWA3A, LHX5, COL16A1, NTN3, CCDC183, KCNJ16, KRT5, TMEM119, MIDN, INPP5B, SFMBT1, VPS54, VAPA, LMTK3, PORCN, ABCA1, NHLRC3,
PRSS22, VPS45, OSBPL2, ATP2B4, ROCK1, SMARCD3, LYSMD4, CFP, CEP15, P2RX7, GAGE10, TMEM229A, F8A3, STYXL1, KRT74, PCGF3, SLC25A20, PPP1R9B, YBX1, HNRNPCL4, FZD7, DCAF11, WEE1, CCDC194, MTMR4,
IGDCC3, MINDY4, TOMT, DOP1A, SPEM1, DRC11L, GNB3, C1QTNF8, HAX1, LGR5, ATP6V0E1, IMPDH2, MAP3K20, GNA12, CNPY3, BICD2, SDC3, ANKRD30A, CX3CR1, CEP164, SIGLEC11, NUDT16, OR1J1, ARL17B, OR52N2,
ZNF593OS, CGAS, FNBP1L, MACROD1, RINT1, RAB3D, CENPVL3, DENND4A, MTUS1, SACK1H, KCNJ3, ZNF80, PRB4, CPT1A, CCER1, CH25H, EEF1B2, NDUFS1, EIF3J, AIF1, FAM90A7, MS4A13, DESI2, GARIN5B, PCDH10,
MUC4, POLR2L, PTCH1, MAST2, P2RX6, SSC5D, OSBPL10, UBE2N, TIMCC, ZC3HAV1L, TNFSF12, SEMA4B, FAM47A, LLGL1, IL17C, LRRC18, TEX30, DRD4, MUC2, CPNE2, LY6G6C, MAP3K19, MPZ, FSCN1, CHEK2,
UPF3A, SPOP, CCDC63, CGB7, ACP7, BRD1, OVCH1, ST14, TERT, ZFYVE9, MARCHF3, REXO5, ZNF500, DMBT1, PRKAR2B, PDE4B, GPATCH2L, ZKSCAN2, GPRC5B, PDPK1, ICOS, INSC, KIF21A, LYL1, EBLN2,
GOLGA6L9, SULT1A2, PER1, CLK4, CASP8AP2, ANKRD63, CLDN4, FOSL1, ADAMTS2, PROC, WWP2, E2F3, PRKCSH, GTPBP10, DAND5, MS4A5, ISG15, FLCN, AQP8, MAGEA4, TBX15, MAGEB6, CAMLG, TLR9, RTN4RL1,
PRB3, MUC5B, WDR45, SLCO4A1, GNAI1, VIL1, CPXCR1, TPM4, ZNF441, SCNN1D, KRT78, SMARCD1, LPAR1, AAR2, GFRA1, FRMD8, GTF2F1, ZBED1, DHRSX, SOX21, ZNF714, ADAMTS9, ETDC, SLC2A6, DENND4B,
LTBP4, BRD3, GPR160, SLC5A5, RNF112, KIRREL2, CFAP410, ST3GAL5, CISD2, CDON, SLC11A1, GSDMB, CD274, TMEM204, CCM2, CDC42EP2, MYG1, MPDU1, UEVLD, MISFA, ZDHHC8, LOC102724652, PALS2, RPAP1, FKBP5,
TEX44, TMEM43, KAT5, SLC25A6, SKOR1, CTNS, SHPK, HOXC9, SAMD4A, CAPN15, NLRP2B, PPP2R3B, SULF2, WDR24, ALDH3B1, ZNF892, PPP2R2A, COLGALT2, SPDYE2B, RAB15, SCGB1C2, NUP214, LDLRAD1, STK4, KCNJ4,
TTC24, F3, OR10V1, TTYH3, THPO, PDE8B, SPANXA2, KCNMB4, FCGRT, MYO15B, BRMS1L, RAB33B, EVI5L, GJC2, SSBP3, ECH1, NYNRIN, DMKN, TEDC2, RPSA, KCNN3, FUT2, CCR1, CACNB1, WFDC3,
DNTTIP1, CTAG1A, FN1, ATAD2B, APBA1, MTRF1L, MIEF2, PRAMEF4, VAMP7, ZNF34, MTPN, MAGEA9B, TGFB1I1, TPTE, HID1, ACTL7A, SPRY2, CSF2RB, TARBP1, TCF7, PPP1R12C, IL3, JARID2, NANOS3, ITGA5,
CD248, NDUFB2, LORICRIN, CCR7, TRPM5, KCNQ1, DENND6B, AQP12A, PNKD, WFDC10A, PECR, SEC14L5, TXNDC11, AGTRAP, TAOK1, ZFR2, PRSS38, TM9SF3, PLA2G3, ETFBKMT, MYO10, CABP4, BIVM-ERCC5, BIVM, APOBEC3G,
SRSF2, PLA2G2F, CLASP2, ABCB7, SVEP1, DEPTOR, ARTN, ANXA6, LRRC61, OVGP1, FAM162B, E2F2, SCYGR8, HRCT1, EVX2, MS4A6E, DUSP5, LIMS1, ANKHD1-EIF4EBP3, ANKHD1, RARA, AGRP, MAP7, PGAP3, UBE2J1,
GPR6, DNLZ, CCDC6, LAMC2, BRSK2, KDM3B, GRTP1, RRP1B, ZDHHC22, TSHB, ATRIP, OTUD6B, SERPINB9, SGTA, APOO, FAM78A, PTMA, SUSD3, RSPH9, TNNT3, DKK3, CCR6, SLC5A9, DPEP2NB, TMEM151A,
EXOSC5, HORMAD1, SLC16A5, LBHD1, HBZ, RPS19BP1, BCS1L, STK25, STXBP2, TLCD1, UPRT, TMEM69, ARHGEF19, BCKDHA, TRAIP, PTCD1, ZNF728, IFITM2, TMEM200B, TMEM37, TRIM25, ZNF81, EMC3, PPIC, PTGES3L-AARSD1,
PTGES3L, RUNDC1, CCM2L, VAPB, PAIP1, ASXL3, KRTAP10-8, COPS4, GLMP, WSCD2, MANEAL, GNG12, OR4D5, NDUFAF1, LRRN2, MAP2K2, ZBED2, CPNE1, ATP4A, ARL4D, HTRA3, TNFSF15, TOLLIP, UBE2R2, OAZ3,
PAX7, TH, SOAT1, ATOH8, MAP3K9, PTS, TECPR2, CINP, AWAT1, NEUROG3, NUBP2, NAXD, KLF13, CSGALNACT1, LEP, LIME1, TSPAN6, CCDC136, HSFX1, COMMD7, TIAM1, TESPA1, TSPY8, TSPY4, TSPY9,
CATSPERQ, MOCS3, NOAZFP, GAD2, RNASEH1, APOBEC3D, RPLP0, CATSPER4, LDHA, PSKH1, TESK1, LAPTM5, OR2A4, VPS72, NR2F6, UQCRFS1, PLCG1, NBEAL2, PCDHA6, PKN1, NIBAN1, CD8B, ALG6, ATP23, MTHFD1L,
TPPP3, CHRNE, ZNF140, ZNF829, ZNF568, ROGDI, OR4D6, HYPK, RAB39B, TNFSF4, MYSM1, PDCD1, LRWD1, ACBD5, CFAP418, POLRMT, SWAP70, MSANTD5, SLC46A2, SMYD4, MOAP1, LYSET, ZP4, ATP8B4, POLR2J3,
TRIM49D2, MEIOC, CCDC13, OR10Z1, PSCA, HDAC11, ATP5MC1, MFSD6L, SLC39A4, NAA35, GAS6, CADM4, LAG3, TIGD1, EIF4E2, CLDND2, SAP130, BLVRA, SLC35B2, ZNF598, NPW, ACTMAP, SEC31B, ARL14, C2CD4B,
PCOLCE2, OSGIN2, CXCL13, GSTT2, CCDC179, MEIOB, VPS4A, TAC1, VWA5B1, ANKRD31, SLC9A8, SNX9, RHOQ, HOXA11, MAOB, SLC25A42, AKR7L, PRKAG3, ETFB, ARL6IP4, ZNF428, POU4F3, RPL29, DNAH2, STX1B,
CCL18, RPS15A, TMEM101, NUTM2D, NUTM2B, NUTM2A, SERPINC1, PPM1K, ICMT, IFT70A, SLC47A1, FXYD1, SLC37A4, GPR75-ASB3, GPR75, G0S2, ST8SIA3, PYCR3, LSM4, USB1, CDHR2, APOBEC1, HPGDS, C2CD4D, ALDH3B2

Link: https://ncbi.nlm.nih.gov/gene/2100
